Organism: Homo sapiens
Source: Harmonizome dataset GDSC Cell Line Gene Expression Profiles
Set type: cell line
Association: gene-cell line associations by differential expression of gene across cell lines
Measurement: gene expression by microarray

High expression (264):
CREBL2, MTA2, NUDT15, AMACR, EFNA4, MYH4, NEK3, NFX1, TREH, NRXN3, GUCY2C, NBR2, NAA35, FBXL8, KRAS, LRRC19, MYO15B, UTP14C, UFM1, PLEKHG6, OR1A1, TSR2, CYP2B6, DNASE1, LY6G6D,
BTNL3, MPHOSPH8, CLTA, SCAMP2, BRAP, CD8B, LRRC36, STX3, NEBL, ASCL2, N4BP2L2, INSRR, GOLIM4, PRPF6, PIGZ, MAPK3, CAB39L, CYP2B7P, CDX2, C2CD5, RUNX2, BPESC1, PSMA7, PRSS3, LZTS3,
SATB2, DENND4C, REG3A, APTX, STAG1, SPHK2, STK24, RNF43, APOA2, SLC26A3, PLA2G2A, UXT, DPEP1, HSD17B3, IL22, MEP1A, SIGMAR1, GRTP1, LARP4B, CDH17, RPS6, GTF3A, PDSS2, MUC13, PTH,
USH1C, LPO, ADD3, ARID3A, PLA2G1B, GPR35, PIP5K1B, UNC93A, MRPL57, KLHL9, CDHR5, ALG5, SLC25A51, LRP6, PLEKHJ1, SULT2B1, SPINK1, DPAGT1, HOXA6, CDC14B, TSPAN8, PUM3, NTSR2, RNF186, AKAP1,
ARAF, CELP, ALDH1B1, DKFZP564C152, KCNQ1, TPT1, NAT2, USP7, CASP5, TAAR3P, CDX1, APOM, SUPT20H, CSNK2A2, RBPJL, UBOX5, PRICKLE3, ACBD4, MUC3B, CALML4, ARHGEF10L, LGALS4, MTRF1, IL22RA1, HNF1A,
HTR1B, POMP, MECOM, CSN1S1, SND1, MORF4L2, VPS33A, STAU1, SLC7A1, ETS2, OR7C2, UGT2B17, ZNF688, AGPAT2, ATP10B, PPP1R14D, MYO1A, ZNF219, ITFG2, PKLR, KIF5B, ABCB11, PRDM4, PLAGL2, TAS2R3,
SACK1E, OSBPL2, PRLH, OSBP, FABP1, LGR5, TGOLN2, MSH4, TNK1, SLCO2B1, PIGO, CCAR2, ARFGAP2, SLC66A3, NR1I2, RPN2, UCKL1, RGCC, ZNF384, ACSL5, REG1A, NOMO2, ACF, ACVR1B, TST,
BBC3, ZBTB5, LRIT1, GDPD5, SMYD5, DDX27, DOCK6, TM9SF2, TMEM176A, CNPY2, PMFBP1, CASK, PLEKHB1, ATG13, FNTA, IL5, SLC2A4, TJP3, VIL1, HUWE1, ENTPD6, CERS6, UPF3A, ACAA2, TM4SF5,
PRKN, CDHR1, IFNA10, PRPF40A, ABCB1, LAS1L, MLEC, GATA6, FOXO4, RRBP1, BAG1, HCG18, MRPL2, RPL39, HOXB5, MARF1, PCYT2, ADAP1, RAB20, HDLBP, SSNA1, ZRSR2, SLC3A1, SORBS3, KLF5,
RBP3, CLC, DCC, RPLP1, WBP4, GNAT2, LLGL2, PRKAB1, PEX5, RPS21, TMC7, DLEU1, ARSL, CEL, PHF11, AMT, SMTN, CCDC57, NKX6-1, MLLT3, YIPF6, TMEM39A, HOXA5, HDGF, CHAT,
THAP9, PMM2, MYRIP, DCAF10, KRT8P12, FAM135A, PIK3R1, TIAM2, SLC35A2, TMEM33, EFNA5, ELF1, ADRM1, TAF1

Low expression (111):
- MAP3K3 (mitogen-activated protein kinase kinase kinase 3)
- UBE2L6 (ubiquitin conjugating enzyme E2 L6)
- PDE6D (phosphodiesterase 6D)
- ECH1 (enoyl-CoA hydratase 1)
- EIF2AK2 (eukaryotic translation initiation factor 2 alpha kinase 2)
- MORC3 (MORC family CW-type zinc finger 3)
- ATP8B2 (ATPase phospholipid transporting 8B2)
- PABPC4 (poly(A) binding protein cytoplasmic 4)
- VPS26C (VPS26 endosomal protein sorting factor C)
- ZNF8 (zinc finger protein 8)
- MAP7D1 (MAP7 domain containing 1)
- XRCC5 (X-ray repair cross complementing 5)
- BBS7 (Bardet-Biedl syndrome 7)
- DPY19L1 (dpy-19 like C-mannosyltransferase 1)
- GPATCH3 (G-patch domain containing 3)
- PPP1R3C (protein phosphatase 1 regulatory subunit 3C)
- MNS1 (meiosis specific nuclear structural 1)
- MED7 (mediator complex subunit 7)
- TMOD3 (tropomodulin 3)
- RIPK1 (receptor interacting serine/threonine kinase 1)
- B4GALT6 (beta-1,4-galactosyltransferase 6)
- STIMATE (STIM activating enhancer)
- B2M (beta-2-microglobulin)
- ATP10D (ATPase phospholipid transporting 10D (putative))
- BAG4 (BAG cochaperone 4)
- SLC25A17 (solute carrier family 25 member 17)
- MAP3K6 (mitogen-activated protein kinase kinase kinase 6)
- MYBL1 (MYB proto-oncogene like 1)
- FBXW11 (F-box and WD repeat domain containing 11)
- RAB8B (RAB8B, member RAS oncogene family)
- NFIC (nuclear factor I C)
- TMOD1 (tropomodulin 1)
- SEC63 (SEC63 protein translocation regulator)
- VCPIP1 (valosin containing protein interacting protein 1)
- ATP6V1C1 (ATPase H+ transporting V1 subunit C1)
- SNIP1 (Smad nuclear interacting protein 1)
- KLHL7 (kelch like family member 7)
- DEGS1 (delta 4-desaturase, sphingolipid 1)
- SMC6 (structural maintenance of chromosomes 6)
- MDM2 (MDM2 proto-oncogene)
- DMRT1 (doublesex and mab-3 related transcription factor 1)
- DNAJB4 (DnaJ heat shock protein family (Hsp40) member B4)
- SPATS2 (spermatogenesis associated serine rich 2)
- CILK1 (ciliogenesis associated kinase 1)
- UVRAG (UV radiation resistance associated)
- PARK7 (Parkinsonism associated deglycase)
- AHDC1 (AT-hook DNA binding motif containing 1)
- LIAS (lipoic acid synthetase)
- IFIT5 (interferon induced protein with tetratricopeptide repeats 5)
- RLF (RLF zinc finger)
- WDR26 (WD repeat domain 26)
- SNX24 (sorting nexin 24)
- CEP131 (centrosomal protein 131)
- ITGB1BP1 (integrin subunit beta 1 binding protein 1)
- TRNAU1AP (tRNA selenocysteine 1 associated protein 1)
- CCDC106 (coiled-coil domain containing 106)
- MEGF9 (multiple EGF like domains 9)
- NRAS (NRAS proto-oncogene, GTPase)
- ALG6 (ALG6 alpha-1,3-glucosyltransferase)
- CEP170 (centrosomal protein 170)
- FZD2 (frizzled class receptor 2)
- PDIA2 (protein disulfide isomerase family A member 2)
- COPS2 (COP9 signalosome subunit 2)
- SLC38A6 (solute carrier family 38 member 6)
- SPDL1 (spindle apparatus coiled-coil protein 1)
- ZMYM4 (zinc finger MYM-type containing 4)
- PCYOX1L (prenylcysteine oxidase 1 like)
- GLO1 (glyoxalase I)
- EXOSC7 (exosome component 7)
- ADH5 (alcohol dehydrogenase 5 (class III), chi polypeptide)
- RGS2 (regulator of G protein signaling 2)
- PIGQ (phosphatidylinositol glycan anchor biosynthesis class Q)
- MLANA (melan-A)
- CAB39 (calcium binding protein 39)
- TBCCD1 (TBCC domain containing 1)
- CYP26B1 (cytochrome P450 family 26 subfamily B member 1)
- PER3 (period circadian regulator 3)
- MAN1A2 (mannosidase alpha class 1A member 2)
- SNN (stannin)
- GLRB (glycine receptor beta)
- MSH2 (mutS homolog 2)
- EHD3 (EH domain containing 3)
- IFI44 (interferon induced protein 44)
- PECR (peroxisomal trans-2-enoyl-CoA reductase)
- TWSG1 (twisted gastrulation BMP signaling modulator 1)
- GNB5 (G protein subunit beta 5)
- PNMA1 (PNMA family member 1)
- STN1 (STN1 subunit of CST complex)
- MAP4K5 (mitogen-activated protein kinase kinase kinase kinase 5)
- TSPAN2 (tetraspanin 2)
- MARCHF5 (membrane associated ring-CH-type finger 5)
- PKD2 (polycystin 2, transient receptor potential cation channel)
- AAK1 (AP2 associated kinase 1)
- FZD4 (frizzled class receptor 4)
- RAP1A (RAP1A, member of RAS oncogene family)
- HOXC8 (homeobox C8)
- SLC22A17 (solute carrier family 22 member 17)
- DCLRE1B (DNA cross-link repair 1B)
- DCUN1D4 (defective in cullin neddylation 1 domain containing 4)
- SLC16A2 (solute carrier family 16 member 2)
- KIF2A (kinesin family member 2A)
- MREG (melanoregulin)
- ADA (adenosine deaminase)
- BET1L (Bet1 golgi vesicular membrane trafficking protein like)
- TCP11L1 (t-complex 11 like 1)
- KIAA0513 (KIAA0513)
- SEPTIN7 (septin 7)
- MRPL42 (mitochondrial ribosomal protein L42)
- H2AC14 (H2A clustered histone 14)
- GMCL1 (germ cell-less 1, spermatogenesis associated)
- ANAPC10 (anaphase promoting complex subunit 10)

Gene set: NCI-H630
disease: carcinoma (rectum primary) (Cell Line Ontology, CLO_0008099)
